Phenotype: sensitive to tunicamycin (part 2 of 2)
Species: Schizosaccharomyces pombe
Database: PomBase single-locus phenotype annotations
Description: A phenotype observed in the vegetative growth phase of the life cycle in which cells show increased sensitivity to tunicamycin. Cells stop growing (and may die) at a concentration of tunicamycin that allows wild type cells to grow.
Identifier: FYPO:0001457
Synonyms: hypersensitive to tunicamycin; sensitive to tunicamycin during vegetative growth
Parent terms: is a increased sensitivity to chemical during vegetative growth

Genes whose perturbation gives this phenotype, continued:
- dot2: dot2delta (deletion, cell growth assay) PMID:37787768
- sde2: sde2delta (deletion, cell growth assay) PMID:37787768
- ire1: ire1delta (deletion, cell growth assay) PMID:28945192; ire1delta (deletion, cell growth assay) PMID:37787768; ire1delta (deletion, cell growth assay) PMID:39601909; 4 more
- prt1: prt1delta (deletion, cell growth assay) PMID:28945192; prt1delta (deletion, cell growth assay) PMID:37787768
- rps23: rps23delta (deletion, cell growth assay) PMID:37787768
- cmr2: cmr2delta (deletion, cell growth assay) PMID:37787768
- ies6: ies6delta (deletion, cell growth assay) PMID:37787768
- tps2: tps2delta (deletion, cell growth assay) PMID:37787768
- cay1: cay1delta (deletion, cell growth assay) PMID:37787768
- mkh1: mkh1delta (deletion, cell growth assay) PMID:37787768
- zip3: zip3delta (deletion, cell growth assay) PMID:37787768
- leu3: leu3delta (deletion, cell growth assay) PMID:37787768
- oct1: oct1delta (deletion, cell growth assay) PMID:37787768
- pex14: pex14delta (deletion, cell growth assay) PMID:37787768
- cfh1: cfh1delta (deletion, cell growth assay) PMID:37787768
- nap2: nap2delta (deletion, cell growth assay) PMID:37787768
- ubp8: ubp8delta (deletion, cell growth assay) PMID:28945192; ubp8delta (deletion, cell growth assay) PMID:37787768
- atp16: atp16delta (deletion, cell growth assay) PMID:37787768
- ash2: ash2delta (deletion, cell growth assay) PMID:37787768
- emc7: emc7delta (deletion, cell growth assay) PMID:37787768
- gcn3: gcn3delta (deletion, cell growth assay) PMID:37787768
- nap1: nap1delta (deletion, cell growth assay) PMID:28945192; nap1delta (deletion, cell growth assay) PMID:37787768
- sib3: sib3delta (deletion, cell growth assay) PMID:37787768
- plr1: plr1delta (deletion, cell growth assay) PMID:37787768
- tpp1: tpp1delta (deletion, cell growth assay) PMID:37787768
- mug166: mug166delta (deletion, cell growth assay) PMID:37787768
- atx1: atx1delta (deletion, cell growth assay) PMID:37787768
- nse5: nse5delta (deletion, cell growth assay) PMID:28945192
- rps802: rps802delta (deletion, cell growth assay) PMID:37787768
- fhl1: fhl1delta (deletion, cell growth assay) PMID:37787768
- SPOM_SPCC594.04C: SPCC594.04cdelta (deletion, cell growth assay) PMID:28945192; SPCC594.04cdelta (deletion, cell growth assay) PMID:37787768
- the13: the13delta (deletion, cell growth assay) PMID:37787768
- apl2: apl2delta (deletion, cell growth assay) PMID:37787768
- pcc1 (transcriptional regulator Pcc1): pcc1delta (deletion, cell growth assay) PMID:37787768
- erj5: erj5delta (deletion, cell growth assay) PMID:28945192
- sec65: sec65delta (deletion, cell growth assay) PMID:37787768
- oxa102: oxa102delta (deletion, cell growth assay) PMID:37787768
- cdt2: cdt2delta (deletion, cell growth assay) PMID:37787768
- SPOM_SPBC1271.10C: SPBC1271.10cdelta (deletion, cell growth assay) PMID:28945192
- gaf1: gaf1delta (deletion, cell growth assay) PMID:37787768
- rpl2001: rpl2001delta (deletion, cell growth assay) PMID:37787768
- sck1: sck1delta (deletion, cell growth assay) PMID:37787768
- SPOM_SPCC663.15C: SPCC663.15cdelta (deletion, cell growth assay) PMID:37787768
- pho7: pho7delta (deletion, cell growth assay) PMID:37787768
- emc10: emc10delta (deletion, cell growth assay) PMID:37787768
- mug98: mug98delta (deletion, cell growth assay) PMID:28945192
- gpp74: gpp74delta (deletion, cell growth assay) PMID:37787768
- mub1: mub1delta (deletion, cell growth assay) PMID:37787768
- dad2: dad2delta (deletion, cell growth assay) PMID:28945192
- mug182: mug182delta (deletion, cell growth assay) PMID:28945192
- SPOM_SPCP20C8.01C: SPCP20C8.01cdelta (deletion, cell growth assay) PMID:37787768
- ubr1: ubr1delta (deletion, cell growth assay) PMID:37787768
- tht2: tht2delta (deletion, cell growth assay) PMID:37787768
- hrd3: hrd3delta (deletion, cell growth assay) PMID:37787768
- cnx1: cnx1-Degron-DAmP (unknown, Not assayed or wild type, cell growth assay) PMID:22682253
- pxl1: pxl1delta (deletion, cell growth assay) PMID:37787768
- cta4: cta4delta (deletion, Other) PMID:22132152
- SPOM_SPBC1198.03C: SPBC1198.03cdelta (deletion, cell growth assay) PMID:37787768
- brl1: brl1delta (deletion, cell growth assay) PMID:37787768
- gfh1: gfh1delta (deletion, cell growth assay) PMID:28945192
- mmf2: mmf2delta (deletion, cell growth assay) PMID:37787768
- SPOM_SPAP11E10.01: SPAP11E10.01delta (deletion, cell growth assay) PMID:37787768
- mtx1 (metaxin 1): mtx1delta (deletion, cell growth assay) PMID:37787768
- omh6: omh6delta (deletion, cell growth assay) PMID:37787768
- duf89: duf89delta (deletion, cell growth assay) PMID:37787768
- SPOM_SPCC1450.12: SPCC1450.12delta (deletion, cell growth assay) PMID:37787768
- snz1: snz1delta (deletion, cell growth assay) PMID:37787768
- isp3: isp3delta (deletion, cell growth assay) PMID:37787768
- vps26: vps26delta (deletion, cell growth assay) PMID:37787768
- rad31: rad31delta (deletion, cell growth assay) PMID:37787768
- erv14: erv14delta (deletion, cell growth assay) PMID:37787768
- bye1: bye1delta (deletion, cell growth assay) PMID:37787768
- SPOM_SPAC227.17C: rea1delta (deletion, cell growth assay) PMID:37787768
- atf1: atf1delta (deletion, cell growth assay) PMID:37787768
- mss116: mss116delta (deletion, cell growth assay) PMID:37787768
- rhp14: rhp14delta (deletion, cell growth assay) PMID:37787768
- SPOM_SPAC10F6.15: SPAC10F6.15delta (deletion, cell growth assay) PMID:28945192
- ppi1: ppi1delta (deletion, cell growth assay) PMID:37787768
- liz1: liz1delta (deletion, cell growth assay) PMID:37787768
- hus5: hus5delta (deletion, cell growth assay) PMID:37787768
- snd301: snd301delta (deletion, cell growth assay) PMID:28945192
- coq5 (C-methytransferase): coq5delta (deletion, cell growth assay) PMID:37787768
- SPOM_SPAPB1A11.03: SPAPB1A11.03delta (deletion, cell growth assay) PMID:37787768
- gem1 (ERMES complex GTPase subunit Gem1): gem1delta (deletion, cell growth assay) PMID:37787768
- rps2201: rps2201delta (deletion, cell growth assay) PMID:37787768
- hem3: hem3delta (deletion, cell growth assay) PMID:37787768
- pmr1: pmr1delta (deletion, cell growth assay) PMID:37787768
- fio1: fio1delta (deletion, cell growth assay) PMID:28945192
- spf1: spf1delta (deletion, cell growth assay) PMID:28945192; spf1delta (deletion, cell growth assay) PMID:37787768
- trx2: trx2delta (deletion, cell growth assay) PMID:37787768
- lsk1: lsk1delta (deletion, cell growth assay) PMID:37787768
- SPOM_SPCC553.12C: SPCC553.12cdelta (deletion, cell growth assay) PMID:37787768
- ckk2: ckk2delta (deletion, cell growth assay) PMID:37787768
- rad51: rad51delta (deletion, cell growth assay) PMID:37787768
- SPOM_SPBC21C3.14C: SPBC21C3.14cdelta (deletion, cell growth assay) PMID:28945192
- tma23: tma23delta (deletion, cell growth assay) PMID:37787768
- pan3: pan3delta (deletion, cell growth assay) PMID:28945192
- dsd1: dsd1delta (deletion, cell growth assay) PMID:28945192
- ski3: ski3delta (deletion, cell growth assay) PMID:37787768
- SPOM_SPBC15C4.06C: rnf181delta (deletion, cell growth assay) PMID:37787768
- shm1: shm1delta (deletion, cell growth assay) PMID:37787768
- SPOM_SPBC713.07C: SPBC713.07cdelta (deletion, cell growth assay) PMID:37787768
- not2: not2delta (deletion, cell growth assay) PMID:37787768
- yea4: yea4delta (deletion, cell growth assay) PMID:37787768
- mmp1: mmp1delta (deletion, cell growth assay) PMID:37787768
- eme1: eme1delta (deletion, cell growth assay) PMID:37787768
- gcs1: gcs1delta (deletion, cell growth assay) PMID:37787768
- tcb1 (tricalbin, C2 domain protein (phospholipid binding) ER-plasma membrane tethering protein Tcb1): tcb1delta (deletion, cell growth assay) PMID:37787768
- bfr1: bfr1delta (deletion, cell growth assay) PMID:21340088
- SPOM_SPAC144.01: SPAC144.01delta (deletion, cell growth assay) PMID:37787768
- met16: met16delta (deletion, cell growth assay) PMID:37787768
- arv1: arv1delta (deletion, cell growth assay) PMID:37787768
- rep2: rep2delta (deletion, cell growth assay) PMID:37787768
- SPOM_SPAC30D11.14C: SPAC30D11.14cdelta (deletion, cell growth assay) PMID:37787768
- rqh1: rqh1delta (deletion, cell growth assay) PMID:37787768
- trm10: trm10delta (deletion, cell growth assay) PMID:37787768
- ptl3: ptl3delta (deletion, cell growth assay) PMID:28945192
- rlc1: rlc1delta (deletion, cell growth assay) PMID:37787768
- lsb6: lsb6delta (deletion, cell growth assay) PMID:37787768
- pvg5: pvg5delta (deletion, cell growth assay) PMID:28945192; pvg5delta (deletion, cell growth assay) PMID:37787768
- SPOM_SPBC4.02C: SPBC4.02cdelta (deletion, cell growth assay) PMID:37787768
- byr3: byr3delta (deletion, cell growth assay) PMID:37787768
- leu1: leu1delta (deletion, cell growth assay) PMID:37787768
- cig2: cig2delta (deletion, cell growth assay) PMID:37787768
- dbp7 (ATP-dependent RNA helicase Dbp7): dbp7delta (deletion, cell growth assay) PMID:37787768
- erp5: erp5delta (deletion, cell growth assay) PMID:37787768
- oca3: oca3delta (deletion, cell growth assay) PMID:28945192
- mgr2 (protein Mgr2): mgr2delta (deletion, cell growth assay) PMID:37787768
- sft2: sft2delta (deletion, cell growth assay) PMID:37787768
- ubp15: ubp15delta (deletion, cell growth assay) PMID:37787768
- coq7: coq7delta (deletion, cell growth assay) PMID:37787768
- emp70 (EMP70 family endosomal transport protein Emp70): emp70delta (deletion, cell growth assay) PMID:37787768
- alg8: alg8delta (deletion, cell growth assay) PMID:28945192; alg8delta (deletion, cell growth assay) PMID:37787768
- pwi1: pwi1delta (deletion, cell growth assay) PMID:37787768
- alg9: alg9delta (deletion, cell growth assay) PMID:37787768
- SPOM_SPAC27E2.14: SPAC27E2.14delta (deletion, cell growth assay) PMID:37787768
- kap114: kap114delta (deletion, cell growth assay) PMID:37787768
- sen1: sen1delta (deletion, cell growth assay) PMID:37787768
- sus1: sus1delta (deletion, cell growth assay) PMID:37787768
- SPOM_SPBC1861.05: SPBC1861.05delta (deletion, cell growth assay) PMID:37787768
- rpl1102: rpl1102delta (deletion, cell growth assay) PMID:28945192; rpl1102delta (deletion, cell growth assay) PMID:37787768
- bst1: bst1delta (deletion, cell growth assay) PMID:37787768
- sod1: sod1delta (deletion, cell growth assay) PMID:37787768
- caf1: caf1delta (deletion, cell growth assay) PMID:37787768
- hta1: hta1delta (deletion, cell growth assay) PMID:37787768
- SPOM_SPAC13C5.04 (amidotransferase): SPAC13C5.04delta (deletion, cell growth assay) PMID:28945192; SPAC13C5.04delta (deletion, cell growth assay) PMID:37787768
- pof3: pof3delta (deletion, cell growth assay) PMID:37787768
- ctr6: ctr6delta (deletion, cell growth assay) PMID:37787768
- atp25: atp25delta (deletion, cell growth assay) PMID:37787768
- abh1: abh1delta (deletion, cell growth assay) PMID:37787768
- arb2: arb2delta (deletion, cell growth assay) PMID:37787768
- rcd1: rcd1delta (deletion, cell growth assay) PMID:28945192; rcd1delta (deletion, cell growth assay) PMID:37787768
- ilv6: ilv6delta (deletion, cell growth assay) PMID:37787768
- atd1 (aldehyde dehydrogenase): atd1delta (deletion, cell growth assay) PMID:37787768
- dsc1: dsc1delta (deletion, cell growth assay) PMID:37787768
- laf1: laf1delta (deletion, cell growth assay) PMID:37787768
- pdi3: pdi3delta (deletion, cell growth assay) PMID:37787768
- clr5 (silencing factor Clr5): clr5delta (deletion, cell growth assay) PMID:37787768
- ppk14: ppk14delta (deletion, cell growth assay) PMID:37787768
- swd1: swd1delta (deletion, cell growth assay) PMID:28945192; swd1delta (deletion, cell growth assay) PMID:37787768
- elg1: elg1delta (deletion, cell growth assay) PMID:37787768
- vip1: vip1delta (deletion, cell growth assay) PMID:37787768
- sck2 (serine/threonine protein kinase S6K family Sck2): sck2delta (deletion, cell growth assay) PMID:37787768
- imt2: imt2delta (deletion, cell growth assay) PMID:37787768
- SPOM_SPBC660.17C: SPBC660.17cdelta (deletion, cell growth assay) PMID:37787768
- cys2: cys2delta (deletion, cell growth assay) PMID:37787768
- pus7: pus7delta (deletion, cell growth assay) PMID:37787768
- gpi7: gpi7delta (deletion, cell growth assay) PMID:37787768
- cph1 (Clr6 histone deacetylase-associated PHD protein-1 Cph1): cph1delta (deletion, cell growth assay) PMID:37787768
- atp15: atp15delta (deletion, cell growth assay) PMID:37787768
- SPOM_SPCC18.03: SPCC18.03delta (deletion, cell growth assay) PMID:37787768
- rik1: rik1delta (deletion, cell growth assay) PMID:28945192; rik1delta (deletion, cell growth assay) PMID:37787768
- ach1: ach1delta (deletion, cell growth assay) PMID:37787768
- sgf29: sgf29delta (deletion, cell growth assay) PMID:37787768
- deg1 (tRNA-pseudouridine synthase): deg1delta (deletion, cell growth assay) PMID:37787768
- btf3 (nascent polypeptide-associated complex beta subunit): btf3delta (deletion, cell growth assay) PMID:37787768
- ugp1: ugp1delta (deletion, cell growth assay) PMID:37787768
- rhp41: rhp41delta (deletion, cell growth assay) PMID:37787768
- utp16 (U3 snoRNP-associated protein Utp16): utp16delta (deletion, cell growth assay) PMID:37787768
- mre11: mre11delta (deletion, cell growth assay) PMID:37787768
- arp42: arp42delta (deletion, cell growth assay) PMID:37787768
- pmd1: pmd1delta (deletion, cell growth assay) PMID:21340088
- cyp4: cyp4delta (deletion, cell growth assay) PMID:37787768
- slr1: slr1delta (deletion, cell growth assay) PMID:37787768
- ker1: ker1delta (deletion, cell growth assay) PMID:37787768
- iqw1: iqw1delta (deletion, cell growth assay) PMID:28945192; iqw1delta (deletion, cell growth assay) PMID:37787768
- aps1: aps1delta (deletion, cell growth assay) PMID:28945192; aps1delta (deletion, cell growth assay) PMID:37787768
- SPOM_SPBC713.09: SPBC713.09delta (deletion, cell growth assay) PMID:37787768
- tum1: tum1delta (deletion, cell growth assay) PMID:37787768
- SPOM_SPAC1093.07: SPAC1093.07delta (deletion, cell growth assay) PMID:37787768
- rbd1: rbd1delta (deletion, cell growth assay) PMID:37787768
- cgi121: cgi121delta (deletion, cell growth assay) PMID:37787768
- rpl1101: rpl1101delta (deletion, cell growth assay) PMID:37787768
- rps401 (40S ribosomal protein eS4): rps401delta (deletion, cell growth assay) PMID:37787768
- hpz2: hpz2delta (deletion, cell growth assay) PMID:37787768
- utr4: utr4delta (deletion, cell growth assay) PMID:37787768
- rqc1: rqc1delta (deletion, cell growth assay) PMID:37787768
- SPOM_SPBC365.16: SPBC365.16delta (deletion, cell growth assay) PMID:37787768
- alg6: alg6delta (deletion, cell growth assay) PMID:28945192; alg6delta (deletion, cell growth assay) PMID:37787768
- lat1: lat1delta (deletion, cell growth assay) PMID:37787768
- prz1: prz1delta (deletion, cell growth assay) PMID:28945192; prz1delta (deletion, cell growth assay) PMID:37787768
- elp3: elp3delta (deletion, cell growth assay) PMID:37787768
- SPOM_SPAC24B11.07C: SPAC24B11.07cdelta (deletion, cell growth assay) PMID:37787768
- spo5: spo5delta (deletion, cell growth assay) PMID:37787768
- srb11: srb11delta (deletion, cell growth assay) PMID:37787768
- SPOM_SPAC4A8.02C: SPAC4A8.02cdelta (deletion, cell growth assay) PMID:37787768
- tam6: dmo2delta (deletion, cell growth assay) PMID:37787768
- ade5: ade5delta (deletion, cell growth assay) PMID:37787768
- nab2 (poly(A)-binding protein Nab2): nab2delta (deletion, cell growth assay) PMID:37787768
- sir1: sir1delta (deletion, cell growth assay) PMID:37787768
- cfr1: cfr1delta (deletion, cell growth assay) PMID:27974503
- int6: int6delta (deletion, cell growth assay) PMID:37787768
- SPOM_SPCC1739.01: SPCC1739.01delta (deletion, cell growth assay) PMID:37787768
- alg12: alg12delta (deletion, cell growth assay) PMID:28945192; alg12delta (deletion, cell growth assay) PMID:37787768
- vps68: vps68delta (deletion, cell growth assay) PMID:37787768
- naa20: naa20delta (deletion, cell growth assay) PMID:37787768
- cgs1: cgs1delta (deletion, cell growth assay) PMID:28945192
- ace2 (DNA-binding transcription factor Ace2): ace2delta (deletion, cell growth assay) PMID:37787768
- smp4 (protein Smp4): smp4delta (deletion, cell growth assay) PMID:37787768
- swc2: swc2delta (deletion, cell growth assay) PMID:37787768
- SPOM_SPBC21.03C: SPBC21.03cdelta (deletion, cell growth assay) PMID:37787768
- ptc4: ptc4delta (deletion, cell growth assay) PMID:37787768
- dsc3 (protein dsc3): dsc3delta (deletion, cell growth assay) PMID:37787768
- ilv5: ilv5delta (deletion, cell growth assay) PMID:37787768
- ppr7: ppr7delta (deletion, cell growth assay) PMID:37787768
- hbs1: hbs1delta (deletion, cell growth assay) PMID:28945192; hbs1delta (deletion, cell growth assay) PMID:37787768
- SPOM_SPBC18E5.10: SPBC18E5.10delta (deletion, cell viability assay) PMID:34984977; SPBC18E5.10delta (deletion, cell growth assay) PMID:37787768
- imp2: imp2delta (deletion, cell growth assay) PMID:37787768
- isu1 (Fe-sulfur cluster assembly protein Isu1): isu1delta (deletion, cell growth assay) PMID:37787768
- atp12: atp12delta (deletion, cell growth assay) PMID:37787768
- cpc2: cpc2delta (deletion, cell growth assay) PMID:37787768
- tas3: tas3delta (deletion, cell growth assay) PMID:37787768
- SPOM_SPCC777.06C: SPCC777.06cdelta (deletion, cell growth assay) PMID:37787768
- dbl8: dbl8delta (deletion, cell growth assay) PMID:37787768
- sno1: sno1delta (deletion, cell growth assay) PMID:37787768
- SPOM_SPAC1687.07: SPAC1687.07delta (deletion, cell growth assay) PMID:37787768
- svp26: svp26delta (deletion, cell growth assay) PMID:37787768
- swd3: swd3delta (deletion, cell growth assay) PMID:37787768
- sws1: sws1delta (deletion, cell growth assay) PMID:37787768
- coq4: coq4delta (deletion, cell growth assay) PMID:37787768
- cum1: cum1delta (deletion, cell growth assay) PMID:37787768
- alp7: alp7delta (deletion, cell growth assay) PMID:37787768
- rbd2: rbd2delta (deletion, cell growth assay) PMID:37787768
- pan5 (2-dehydropantoate 2-reductase): pan5delta (deletion, cell growth assay) PMID:37787768
- abc2: abc2delta (deletion, cell growth assay) PMID:37787768
- vsl1: vsl1delta (deletion, cell growth assay) PMID:37787768
- pck2: pck2delta (deletion, cell growth assay) PMID:37787768
- trm401 (tRNA (cytosine-5-)-methyltransferase): trm401delta (deletion, cell growth assay) PMID:37787768
- dad1: dad1delta (deletion, cell growth assay) PMID:37787768
- gyp1 (GTPase-activating protein Gyp1): gyp1delta (deletion, cell growth assay) PMID:37787768
- laf2 (Clr6-associated factor 2 Laf2): laf2delta (deletion, cell growth assay) PMID:37787768
- tco1: tco1delta (deletion, cell growth assay) PMID:37787768
- SPOM_SPCC569.05C: SPCC569.05cdelta (deletion, cell growth assay) PMID:37787768
- ale1: ale1delta (deletion, cell growth assay) PMID:37787768
- hrp1: hrp1delta (deletion, cell growth assay) PMID:37787768
- dph3: dph3delta (deletion, cell growth assay) PMID:37787768
- trm734: trm734delta (deletion, cell growth assay) PMID:37787768
- mrpl50: mrpl50delta (deletion, cell growth assay) PMID:37787768
- atp2: atp2delta (deletion, cell growth assay) PMID:37787768
- etr1: etr1delta (deletion, cell growth assay) PMID:37787768
- ppr3: ppr3delta (deletion, cell growth assay) PMID:37787768
- rpm1: rpm1delta (deletion, cell growth assay) PMID:37787768
- rho2: rho2delta (deletion, cell growth assay) PMID:37787768
- spc2: spc2delta (deletion, cell growth assay) PMID:37787768
- mms1: mms1delta (deletion, cell growth assay) PMID:37787768
- cwf12: cwf12delta (deletion, cell growth assay) PMID:37787768
- kha1: kha1delta (deletion, cell growth assay) PMID:37787768
- ltc2: ltc2delta (deletion, cell growth assay) PMID:37787768
- apl4: apl4delta (deletion, cell growth assay) PMID:37787768
- uap1: uap1delta (deletion, cell growth assay) PMID:37787768
- fsv1: fsv1delta (deletion, cell growth assay) PMID:37787768
- smd3: smd3delta (deletion, cell growth assay) PMID:37787768
- tlc4: tlc4delta (deletion, cell growth assay) PMID:34984977
- wsp1: wsp1delta (deletion, cell growth assay) PMID:37787768
- gsk31 (serine/threonine protein kinase Gsk31): gsk31delta (deletion, cell growth assay) PMID:37787768
- itt1: itt1delta (deletion, cell growth assay) PMID:37787768
- bip1 (ER heat shock protein BiP): bip1-deltaTTAACTGGTG\C (partial_nucleotide_deletion, Not assayed or wild type, cell growth assay) PMID:23066505
- bsd1: bsd1delta (deletion, cell growth assay) PMID:37787768
- SPOM_SPAC16E8.05C: SPAC16E8.05cdelta (deletion, cell growth assay) PMID:28945192
- meu32: meu32delta (deletion, cell growth assay) PMID:37787768
- ppr10: ppr10delta (deletion, cell growth assay) PMID:37787768
- SPOM_SPCC24B10.18: SPCC24B10.18delta (deletion, cell growth assay) PMID:37787768
- bdf1: bdf1delta (deletion, cell growth assay) PMID:37787768
- sft1: sft1delta (deletion, cell growth assay) PMID:28945192; sft1delta (deletion, cell growth assay) PMID:37787768
- SPOM_SPAC2H10.01: SPAC2H10.01delta (deletion, cell growth assay) PMID:28945192
- osr1: osr1delta (deletion, cell growth assay) PMID:34984977
- vps8: vps8delta (deletion, cell growth assay) PMID:28945192; vps8delta (deletion, cell growth assay) PMID:37787768
- coa3: coa3delta (deletion, cell growth assay) PMID:37787768
- ppr4 (translation regulator Ppr4): ppr4delta (deletion, cell growth assay) PMID:34984977
- rps1101 (40S ribosomal protein uS17): rps1101delta (deletion, cell growth assay) PMID:37787768
- ams1: ams1delta (deletion, cell growth assay) PMID:37787768
- mug16: mug16delta (deletion, cell growth assay) PMID:37787768
- hip1: hip1delta (deletion, cell growth assay) PMID:37787768
- crb2 (DNA repair protein): crb2delta (deletion, cell growth assay) PMID:37787768
- ure2: ure2delta (deletion, cell growth assay) PMID:37787768
- rer1: rer1delta (deletion, cell growth assay) PMID:37787768
- SPOM_SPAC1F12.10C: SPAC1F12.10cdelta (deletion, cell growth assay) PMID:37787768
- pmk1: pmk1delta (deletion, cell growth assay) PMID:37787768
- tam11: tam11delta (deletion, cell growth assay) PMID:37787768
- SPOM_SPAC56F8.12: SPAC56F8.12delta (deletion, cell growth assay) PMID:37787768
- SPOM_SPAC4G8.04: SPAC4G8.04delta (deletion, cell growth assay) PMID:37787768
- agn1: agn1delta (deletion, cell growth assay) PMID:37787768
- gpt1: gpt1delta (deletion, cell growth assay) PMID:37787768; gpt1delta (deletion, cell growth assay) PMID:22682253
- met1: met1delta (deletion, cell growth assay) PMID:37787768
- vps11: vps11delta (deletion, cell growth assay) PMID:37787768
- SPOM_SPCC1494.08C: SPCC1494.08cdelta (deletion, cell growth assay) PMID:37787768
- SPOM_SPAC16A10.03C: SPAC16A10.03cdelta (deletion, cell growth assay) PMID:37787768
- ear1: ear1delta (deletion, cell growth assay) PMID:37787768
- igo1: igo1delta (deletion, cell growth assay) PMID:37787768
- grx2: grx2delta (deletion, cell growth assay) PMID:28945192
- elf1: elf1delta (deletion, cell growth assay) PMID:37787768
- ddb1: ddb1delta (deletion, cell growth assay) PMID:37787768
- mlo2: mlo2delta (deletion, cell growth assay) PMID:28945192
- ahk1 (protein ahk1): ahk1delta (deletion, cell growth assay) PMID:37787768
- dre4: dre4delta (deletion, cell growth assay) PMID:28945192; dre4delta (deletion, cell growth assay) PMID:37787768
- bem46: bem46delta (deletion, cell growth assay) PMID:37787768
- SPOM_SPAC27E2.03C: ola1delta (deletion, cell growth assay) PMID:37787768
- ski2: ski2delta (deletion, cell growth assay) PMID:28945192; ski2delta (deletion, cell growth assay) PMID:37787768; ski2delta (deletion, cell growth assay) PMID:23066505
- ypa2: ypa2delta (deletion, cell growth assay) PMID:28945192
- pex1: pex1delta (deletion, cell growth assay) PMID:37787768
- mug113: mug113delta (deletion, cell growth assay) PMID:37787768
- dnt1: dnt1delta (deletion, cell growth assay) PMID:37787768
- rav1: rav1delta (deletion, cell growth assay) PMID:37787768
- mak2: mak2delta (deletion, cell growth assay) PMID:37787768
- eki1: eki1delta (deletion, cell growth assay) PMID:37787768
- dml1: dml1delta (deletion, cell growth assay) PMID:37787768
- arg6: arg6delta (deletion, cell growth assay) PMID:37787768
- wdr7: wdr7delta (deletion, cell growth assay) PMID:37787768
- rpp201: rpp201delta (deletion, cell growth assay) PMID:37787768
- ade4: ade4delta (deletion, cell growth assay) PMID:37787768
- rip1: rip1delta (deletion, cell growth assay) PMID:37787768
- vts1: vts1delta (deletion, cell growth assay) PMID:28945192
- oga1: oga1delta (deletion, cell growth assay) PMID:28945192
- usp102 (U1 snRNP-associated protein Usp102): usp102delta (deletion, cell growth assay) PMID:37787768
- str3: str3delta (deletion, cell growth assay) PMID:37787768
- sei1: sei1delta (deletion, cell growth assay) PMID:28945192; sei1delta (deletion, cell growth assay) PMID:37787768
- emc6: emc6delta (deletion, cell growth assay) PMID:37787768
- SPOM_SPAC13C5.05C (N-acetylglucosamine-phosphate mutase): SPAC13C5.05cdelta (deletion, cell growth assay) PMID:37787768
- SPOM_SPNCRNA.1234 (ncRNA): SPNCRNA.1234delta (deletion, cell viability assay) PMID:34984977
- clr4: clr4delta (deletion, cell growth assay) PMID:37787768
- gyp51 (GTPase-activating protein Gyp51): gyp51delta (deletion, cell growth assay) PMID:37787768
- elp2: elp2delta (deletion, cell growth assay) PMID:37787768
- rhs1: rhs1delta (deletion, cell growth assay) PMID:28945192
- med1: med1delta (deletion, cell growth assay) PMID:37787768
- ade8: ade8delta (deletion, cell growth assay) PMID:37787768
- utp502: utp502delta (deletion, cell growth assay) PMID:37787768
- SPOM_SPAC4H3.01: SPAC4H3.01delta (deletion, cell growth assay) PMID:37787768
- rhn1 (RNA polymerase II transcription termination factor): rhn1delta (deletion, cell growth assay) PMID:37787768
- exg1 (cell wall glucan 1,6-beta-glucosidase Exg1): exg1delta (deletion, cell growth assay) PMID:37787768
- hob2: hob2delta (deletion, cell growth assay) PMID:37787768
- lcf1: lcf1delta (deletion, cell growth assay) PMID:34984977
- vac7: vac7delta (deletion, cell growth assay) PMID:37787768
- his2: his2delta (deletion, cell growth assay) PMID:37787768
- SPOM_SPBPB10D8.07C: ssu4delta (deletion, cell growth assay) PMID:37787768
- amk2: amk2delta (deletion, cell growth assay) PMID:28945192
- spa1: spa1delta (deletion, cell growth assay) PMID:37787768
- mns1: mns1delta (deletion, cell growth assay) PMID:37787768
- rpl3002: rpl3002delta (deletion, cell growth assay) PMID:37787768
- atp17 (F0-ATPase subunit F): atp17delta (deletion, cell growth assay) PMID:37787768
- cch1 (calcium channel protein Cch1): cch1delta (deletion, cell growth assay) PMID:37787768
- imp1 (importin alpha family nuclear import signal receptor adaptor Imp1): imp1delta (deletion, cell growth assay) PMID:37787768
- SPOM_SPAC2F3.18C (ribonuclease kappa-like protein): SPAC2F3.18cdelta (deletion, cell viability assay) PMID:34984977; SPAC2F3.18cdelta (deletion, cell growth assay) PMID:37787768
- SPOM_SPAC1071.09C: djc9delta (deletion, cell growth assay) PMID:37787768
- zym1: zym1delta (deletion, cell growth assay) PMID:37787768
- rqc2: rqc2delta (deletion, cell growth assay) PMID:37787768
- duc2: duc2delta (deletion, cell growth assay) PMID:28945192
- SPOM_SPAC3H8.08C: SPAC3H8.08cdelta (deletion, cell growth assay) PMID:37787768
- pgl1: pgl1delta (deletion, cell growth assay) PMID:37787768
- cox16: cox16delta (deletion, cell growth assay) PMID:37787768
- rec14: rec14delta (deletion, cell growth assay) PMID:28945192; rec14delta (deletion, cell growth assay) PMID:37787768
- ppr8: ppr8delta (deletion, cell growth assay) PMID:37787768
- erd2: erd2delta (deletion, cell growth assay) PMID:28945192; erd2delta (deletion, cell growth assay) PMID:37787768; erd2delta (deletion, cell growth assay) PMID:38360270
- SPOM_SPAC513.04: SPAC513.04delta (deletion, cell growth assay) PMID:37787768
- cbp7: cbp7delta (deletion, cell growth assay) PMID:37787768
- plc1: plc1delta (deletion, cell growth assay) PMID:37787768
- ypt7: ypt7delta (deletion, cell growth assay) PMID:28945192; ypt7delta (deletion, cell growth assay) PMID:37787768
- rga8: rga8delta (deletion, cell growth assay) PMID:28945192; rga8delta (deletion, cell growth assay) PMID:37787768
- pet802: pet802delta (deletion, cell growth assay) PMID:37787768
- vps28: vps28delta (deletion, cell growth assay) PMID:37787768
- fkh2: fkh2delta (deletion, cell growth assay) PMID:28945192
- tgp1: tgp1delta (deletion, cell growth assay) PMID:37787768
- pex3: pex3delta (deletion, cell growth assay) PMID:37787768
- glm2: glm2delta (deletion, cell growth assay) PMID:37787768
- vps35: vps35delta (deletion, cell growth assay) PMID:37787768
- fah2: fah2delta (deletion, cell growth assay) PMID:37787768
- sti1: sti1delta (deletion, cell growth assay) PMID:37787768
- coy1: coy1delta (deletion, cell growth assay) PMID:37787768
